Organism: Homo sapiens
Source: Probes & Drugs

Targets (8):
- GAA (alpha glucosidase): biochemical pActivity 4.95
- MAPT (microtubule associated protein tau): biochemical pActivity 4.6
- L3MBTL1 (L3MBTL histone methyl-lysine binding protein 1): biochemical pActivity 4.6
- NPSR1 (neuropeptide S receptor 1): biochemical pActivity 6.4
- LMNA (lamin A/C): biochemical pActivity 5.05
- TSHR (thyroid stimulating hormone receptor): biochemical pActivity 4.4
- FFP: biochemical pActivity 4.1
- ALDH1A1 (aldehyde dehydrogenase 1 family member A1): biochemical pActivity 5.05

Compound: PD230162
